GO term: positive regulation of intestinal epithelial structure maintenance
Species: Sus scrofa
Database: Gene Ontology annotations
Description: Any process the increases the rate, frequency or extent of intestinal epithelial structure maintenance, a tissue homeostatic process required for the maintenance of the structure of the intestinal epithelium.
Identifier: GO:0060731
Parent terms: is a positive regulation of digestive system process; is a regulation of intestinal epithelial structure maintenance
Regulates: positively regulates intestinal epithelial structure maintenance
Aspect: biological process
Evidence codes: IEA electronic annotation

Genes annotated directly (1):
- SLC22A5 (solute carrier family 22 member 5): involved in, IEA
